Organism: Homo sapiens
Source: TFLink, small- and large-scale evidence (part 1 of 3)

Targets (9526):
AAAS, AADAT, AAGAB, AAMDC, AAMP, AANAT, AAR2, AARS1, AARS2, AARSD1, AASDH, AATF, ABCA10, ABCA2, ABCA3, ABCA5, ABCA7, ABCB10, ABCB8, ABCC1, ABCC10, ABCC2, ABCC3, ABCC4, ABCC5,
ABCD1, ABCD2, ABCD3, ABCD4, ABCF1, ABCF2, ABCF3, ABCG1, ABHD10, ABHD11, ABHD13, ABHD14A-ACY1, ABHD14B, ABHD15, ABHD16A, ABHD16B, ABHD17A, ABHD17B, ABHD18, ABHD3, ABHD4, ABHD5, ABHD8, ABI1, ABITRAM,
ABL1, ABLIM1, ABLIM2, ABLIM3, ABRAXAS2, ABT1, ABTB1, ABTB2, ACAA1, ACACA, ACAD10, ACAD8, ACAD9, ACADL, ACADM, ACADS, ACADSB, ACADVL, ACAP2, ACAP3, ACAT1, ACBD3, ACBD4, ACBD5, ACBD6,
ACD, ACER3, ACHE, ACIN1, ACKR2, ACLY, ACO1, ACO2, ACOT11, ACOT13, ACOT8, ACOX1, ACOX3, ACP2, ACP6, ACTA2, ACTB, ACTG1, ACTL10, ACTL6A, ACTN1, ACTN3, ACTN4, ACTR10, ACTR1A,
ACTR1B, ACTR2, ACTR3, ACTR3B, ACTR3C, ACTR5, ACTRT3, ACVR1B, ACY1, ACYP1, ACYP2, ADAM10, ADAM11, ADAM15, ADAM17, ADAM9, ADAMTS1, ADAMTS15, ADAMTS5, ADAMTS6, ADAMTSL4, ADAMTSL5, ADAP2, ADAR, ADARB1,
ADAT1, ADAT2, ADAT3, ADCK1, ADCY3, ADCY7, ADCY9, ADD2, ADGRA2, ADGRE3, ADGRF2P, ADGRF3, ADGRG3, ADGRG6, ADH5, ADHFE1, ADIPOR1, ADIRF, ADISSP, ADK, ADM, ADM2, ADNP, ADNP2, ADO,
ADORA2A, ADPGK, ADPRHL1, ADPRM, ADPRS, ADRA2B, ADRM1, ADSL, ADSS2, AEN, AFF1, AFF4, AFG1L, AFG2A, AFG2B, AFG3L2, AFMID, AFTPH, AGA, AGAP3, AGBL2, AGBL3, AGBL5, AGFG1, AGFG2,
AGL, AGO1, AGO2, AGO3, AGO4, AGPAT1, AGPAT2, AGPAT3, AGPAT4, AGPAT5, AGTPBP1, AGTRAP, AHCTF1, AHCY, AHCYL1, AHCYL2, AHI1, AHNAK, AHNAK2, AHSA1, AHSA2P, AIDA, AIFM1, AIFM2, AIG1,
AIP, AIPL1, AIRIM, AJM1, AJUBA, AK1, AK2, AK6, AK7, AK9, AKAP1, AKAP11, AKAP13, AKAP17A, AKAP3, AKAP5, AKAP8, AKAP8L, AKAP9, AKIP1, AKIRIN1, AKIRIN2, AKNAD1, AKR1A1, AKR1B1,
AKR1B15, AKR1D1, AKR7A2, AKT1S1, AKT2, ALAD, ALAS1, ALCAM, ALDH16A1, ALDH18A1, ALDH1B1, ALDH2, ALDH3A2, ALDH4A1, ALDH5A1, ALDH6A1, ALDH7A1, ALDOA, ALG1, ALG10, ALG10B, ALG11, ALG12, ALG14, ALG2,
ALG3, ALG5, ALG6, ALG8, ALG9, ALKBH1, ALKBH2, ALKBH3, ALKBH4, ALKBH5, ALKBH6, ALKBH7, ALKBH8, ALMS1, ALOXE3, ALS2, ALYREF, AMACR, AMBRA1, AMD1, AMDHD1, AMDHD2, AMER1, AMIGO1, AMIGO2,
AMN1, AMOTL2, AMPD3, AMZ2, ANAPC10, ANAPC13, ANAPC15, ANAPC16, ANAPC2, ANAPC4, ANAPC5, ANAPC7, ANG, ANGEL2, ANGPTL4, ANGPTL6, ANKFY1, ANKH, ANKHD1, ANKHD1-EIF4EBP3, ANKIB1, ANKLE2, ANKMY2, ANKRA2, ANKRD1,
ANKRD10, ANKRD11, ANKRD12, ANKRD13A, ANKRD13B, ANKRD13C, ANKRD13C-DT, ANKRD13D, ANKRD16, ANKRD17, ANKRD18A, ANKRD2, ANKRD23, ANKRD24, ANKRD26, ANKRD29, ANKRD31, ANKRD33B, ANKRD34A, ANKRD36B, ANKRD37, ANKRD39, ANKRD40, ANKRD42, ANKRD45,
ANKRD46, ANKRD49, ANKRD50, ANKRD52, ANKRD53, ANKRD54, ANKRD62, ANKRD63, ANKRD9, ANKS1A, ANKS3, ANKUB1, ANLN, ANO10, ANO6, ANO8, ANP32A, ANP32B, ANP32E, ANTKMT, ANTXR1, ANTXRL, ANXA1, ANXA11, ANXA2R,
ANXA4, ANXA5, ANXA7, AOPEP, AP1AR, AP1G1, AP1M1, AP1S1, AP1S2, AP2A1, AP2A2, AP2B1, AP2M1, AP2S1, AP3B1, AP3B2, AP3D1, AP3M1, AP3M2, AP3S1, AP4B1, AP4E1, AP4M1, AP4S1, AP5B1,
AP5M1, AP5S1, AP5Z1, APAF1, APBA3, APBB1, APBB3, APC, APC2, APEH, APEX1, APEX2, API5, APIP, APLF, APLP2, APOC2, APOE, APOL6, APOLD1, APOM, APOO, APOOL, APPBP2, APPL1,
APPL2, APRT, APTX, AQP11, AQP5, AQP6, AQR, ARAF, ARAP1, ARB2A, ARCN1, AREG, AREL1, ARF1, ARF3, ARF6, ARFGAP1, ARFGAP2, ARFGEF2, ARFIP1, ARFIP2, ARFRP1, ARG2, ARGLU1, ARHGAP1,
ARHGAP12, ARHGAP18, ARHGAP19, ARHGAP21, ARHGAP22, ARHGAP24, ARHGAP26, ARHGAP28, ARHGAP33, ARHGAP4, ARHGAP40, ARHGAP45, ARHGAP5, ARHGDIA, ARHGEF10, ARHGEF11, ARHGEF12, ARHGEF16, ARHGEF17, ARHGEF18, ARHGEF2, ARHGEF37, ARHGEF39, ARHGEF40, ARID1A,
ARID1B, ARID2, ARID3A, ARID3B, ARID4A, ARID4B, ARID5B, ARIH1, ARIH2, ARIH2OS, ARK2N, ARL1, ARL13B, ARL14, ARL14EP, ARL14EPL, ARL15, ARL16, ARL2, ARL2-SNX15, ARL2BP, ARL3, ARL4A, ARL4D, ARL5A,
ARL5B, ARL6IP1, ARL6IP4, ARL6IP5, ARL6IP6, ARL8A, ARL8B, ARMC1, ARMC10, ARMC12, ARMC2, ARMC5, ARMC6, ARMC7, ARMC9, ARMCX6, ARMH1, ARMH3, ARMH4, ARNT, ARPC1A, ARPC1B, ARPC2, ARPC3, ARPC4,
ARPC4-TTLL3, ARPC5, ARPC5L, ARPIN, ARPIN-AP3S2, ARRB1, ARRB2, ARRDC1, ARRDC2, ARRDC3, ARRDC4, ARSK, ART5, ARV1, ARVCF, ASAH1, ASAP2, ASAP3, ASB1, ASB16, ASB4, ASB6, ASB7, ASB8, ASCC1,
ASCC2, ASCC3, ASDURF, ASF1A, ASF1B, ASH1L, ASH2L, ASIC1, ASL, ASMTL, ASNS, ASNSD1, ASPH, ASPHD1, ASPM, ASPSCR1, ASRGL1, ASS1, ASTE1, ASXL1, ASXL2, ATAD1, ATAD2, ATAD2B, ATAD3A,
ATAD3B, ATAD5, ATAT1, ATF1, ATF2, ATF3, ATF4, ATF5, ATF6, ATF6B, ATF7, ATF7-NPFF, ATF7IP, ATG10, ATG101, ATG13, ATG14, ATG16L1, ATG16L2, ATG2A, ATG3, ATG4A, ATG4B, ATG4C, ATG4D,
ATG5, ATG7, ATG9A, ATL1, ATL2, ATL3, ATM, ATMIN, ATN1, ATOH8, ATOSA, ATOSB, ATP10D, ATP11A, ATP11B, ATP13A1, ATP13A4, ATP1A1, ATP1B3, ATP23, ATP2A3, ATP2B1, ATP2B4, ATP5F1A, ATP5F1B,
ATP5F1C, ATP5F1D, ATP5F1E, ATP5IF1, ATP5MC1, ATP5MC2, ATP5MC3, ATP5ME, ATP5MF, ATP5MF-PTCD1, ATP5MK, ATP5PB, ATP5PD, ATP5PO, ATP6AP1, ATP6AP1L, ATP6AP2, ATP6V0A1, ATP6V0A2, ATP6V0B, ATP6V0C, ATP6V0D1, ATP6V0E1, ATP6V1A, ATP6V1B2,
ATP6V1C1, ATP6V1D, ATP6V1E1, ATP6V1F, ATP6V1G1, ATP6V1G2-DDX39B, ATP7A, ATP7B, ATP8A1, ATP8B3, ATP8B4, ATP9A, ATP9B, ATPAF2, ATPSCKMT, ATR, ATRAID, ATRIP, ATRN, ATRX, ATXN1, ATXN1L, ATXN2, ATXN2L, ATXN3,
ATXN7, ATXN7L1, ATXN7L3, ATXN7L3B, AUH, AUNIP, AUP1, AURKA, AURKAIP1, AURKB, AVL9, AVPI1, AVPR2, AXDND1, AXIN1, AZI2, AZIN2, AZU1, B2M, B3GALNT2, B3GALT4, B3GALT6, B3GAT3, B3GLCT, B3GNT3,
B3GNT4, B3GNT9, B4GALNT1, B4GALT1, B4GALT3, B4GALT4, B4GALT5, B4GALT7, B4GAT1, B9D1, B9D2, BABAM1, BABAM2, BACE1, BAD, BAG1, BAG2, BAG3, BAG4, BAG5, BAG6, BAHCC1, BAHD1, BAIAP2L1, BAK1,
BAMBI, BANF1, BANP, BAP1, BAP18, BARHL1, BATF, BATF2, BAX, BAZ1B, BAZ2A, BBC3, BBIP1, BBLN, BBOF1, BBS1, BBS10, BBS12, BBS2, BBS4, BBS7, BBS9, BBX, BCAM, BCAN,
BCAP29, BCAR1, BCAR3, BCAS2, BCAS3, BCAS4, BCAT2, BCCIP, BCDIN3D, BCKDHA, BCKDHB, BCKDK, BCL11A, BCL2, BCL2L1, BCL2L11, BCL2L12, BCL2L13, BCL2L2, BCL3, BCL6, BCL6B, BCL7C, BCL9L, BCLAF1,
BCR, BCS1L, BDH2, BDKRB1, BDKRB2, BDP1, BECN1, BEND3, BEND6, BEST1, BET1, BET1L, BFAR, BFSP1, BHLHA9, BHLHE23, BHLHE40, BHLHE41, BICD1, BICD2, BICDL1, BICDL2, BICRA, BICRAL, BIN3,
BIRC2, BIRC3, BIRC5, BIRC6, BIRC7, BIVM, BIVM-ERCC5, BKGD, BLCAP, BLM, BLOC1S1, BLOC1S2, BLOC1S3, BLOC1S4, BLOC1S5, BLOC1S5-TXNDC5, BLOC1S6, BLTP1, BLTP2, BLTP3A, BLTP3B, BLVRB, BLZF1, BMAL2, BMF,
BMI1, BMP1, BMP2K, BMP5, BMP6, BMPR1A, BMPR2, BMS1, BNC1, BNIP1, BNIP2, BNIP3, BNIP3L, BOD1, BOD1L1, BOLA1, BOLA3, BOP1, BORA, BORCS5, BORCS7, BORCS7-ASMT, BORCS8, BPGM, BPHL,
BPTF, BRAF, BRAP, BRAT1, BRCA1, BRCA2, BRCC3, BRD1, BRD10, BRD2, BRD3, BRD3OS, BRD4, BRD8, BRD9, BRF2, BRI3BP, BRICD5, BRIP1, BRIX1, BRK1, BRME1, BRMS1, BRMS1L, BROX,
BRPF1, BRPF3, BRSK1, BRSK2, BRWD1, BRWD3, BSCL2, BSDC1, BSG, BSND, BST2, BTAF1, BTBD1, BTBD10, BTBD19, BTBD6, BTBD7, BTBD9, BTC, BTF3, BTF3L4, BTG1, BTG2, BTG3, BTK,
BTN3A1, BTRC, BUB1, BUB1B, BUB3, BUD13, BUD23, BUD31, BYSL, BZW2, C10orf143, C10orf67, C11orf16, C11orf24, C11orf65, C11orf68, C11orf71, C11orf86, C11orf91, C11orf98, C12orf43, C12orf60, C12orf76, C14orf119, C14orf39,
C14orf93, C15orf40, C15orf61, C15orf62, C16orf46, C16orf86, C16orf95, C17orf100, C17orf113, C17orf75, C18orf21, C18orf32, C18orf54, C19orf12, C19orf25, C19orf33, C19orf38, C19orf44, C19orf47, C19orf48P, C19orf73, C19orf84, C19orf85, C1D, C1GALT1,
C1GALT1C1, C1orf159, C1orf174, C1orf232, C1orf35, C1orf50, C1orf52, C1orf53, C1orf56, C1orf74, C1QC, C1QL1, C1QL4, C1QTNF4, C1QTNF6, C1R, C1RL, C2, C20orf203, C21orf58, C21orf91, C22orf23, C22orf39, C22orf46P, C2CD2,
C2CD2L, C2CD3, C2CD5, C2orf15, C2orf42, C2orf68, C2orf69, C2orf76, C2orf81, C2orf92, C3orf38, C3orf52, C4BPB, C4orf33, C4orf46, C5orf15, C5orf22, C5orf24, C5orf34, C5orf46, C5orf47, C6orf120, C6orf132, C6orf47, C6orf52,
C6orf62, C6orf89, C7orf25, C8G, C8orf33, C8orf44, C8orf58, C8orf76, C8orf82, C9, C9orf40, C9orf43, C9orf72, C9orf78, C9orf85, CA11, CA13, CA14, CA8, CAAP1, CAB39, CAB39L, CABIN1, CABLES1, CABLES2,
CACFD1, CACNA1F, CACNA1S, CACNA2D1, CACNA2D3, CACNB1, CACNB3, CACTIN, CACUL1, CACYBP, CAD, CAGE1, CALCOCO1, CALCOCO2, CALHM3, CALM1, CALM2, CALM3, CALR, CALR3, CALU, CAMK1, CAMK2G, CAMKMT, CAMLG,
CAMSAP1, CAMSAP2, CAMTA1, CAMTA2, CAND1, CAND2, CANT1, CANX, CAP1, CAPG, CAPN10, CAPN15, CAPN2, CAPN5, CAPN7, CAPNS1, CAPRIN1, CAPRIN2, CAPS2, CAPZA1, CAPZA2, CAPZB, CARD19, CARD8, CARF,
CARHSP1, CARINH, CARM1, CARMIL1, CARMIL2, CARNMT1, CARS1, CARS2, CASC3, CASD1, CASK, CASKIN2, CASP10, CASP2, CASP6, CASP7, CASP8, CASP9, CAST, CASTOR1, CASTOR3P, CAT, CATSPERD, CATSPERE, CATSPERG,
CAV1, CAVIN1, CAVIN3, CBARP, CBFA2T2, CBFA2T3, CBFB, CBL, CBLB, CBLL1, CBLN3, CBR1, CBR4, CBX1, CBX2, CBX3, CBX4, CBX5, CBX8, CBY1, CC2D1A, CC2D1B, CC2D2B, CCAR1, CCAR2,
CCDC102B, CCDC106, CCDC107, CCDC116, CCDC117, CCDC12, CCDC121, CCDC124, CCDC125, CCDC126, CCDC127, CCDC134, CCDC137, CCDC138, CCDC142, CCDC148, CCDC15, CCDC150, CCDC157, CCDC159, CCDC163, CCDC167, CCDC169, CCDC171, CCDC174,
CCDC175, CCDC177, CCDC18, CCDC183, CCDC184, CCDC186, CCDC187, CCDC191, CCDC194, CCDC22, CCDC25, CCDC28A, CCDC28A-AS1, CCDC28B, CCDC30, CCDC32, CCDC33, CCDC38, CCDC40, CCDC43, CCDC57, CCDC59, CCDC6, CCDC66, CCDC7,
CCDC71, CCDC71L, CCDC77, CCDC78, CCDC82, CCDC83, CCDC85A, CCDC85B, CCDC86, CCDC87, CCDC88A, CCDC88C, CCDC90B, CCDC92, CCDC93, CCDC97, CCDC9B, CCHCR1, CCL25, CCL27, CCM2, CCN1, CCN2, CCN3, CCN5,
CCNA2, CCNB1, CCNB1IP1, CCNB2, CCNC, CCND1, CCND3, CCNF, CCNG1, CCNG2, CCNH, CCNI, CCNJL, CCNK, CCNL1, CCNL2, CCNO, CCNQ, CCNT1, CCNT2, CCNYL1, CCP110, CCPG1, CCRL2, CCS,
CCSAP, CCSER2, CCT4, CCT5, CCT6A, CCT6B, CCT7, CCT8, CD109, CD164, CD22, CD276, CD2AP, CD2BP2, CD300LB, CD300LG, CD320, CD44, CD46, CD55, CD58, CD59, CD63, CD72, CD83,
CD8A, CD99, CDA, CDADC1, CDAN1, CDC123, CDC14B, CDC16, CDC20, CDC23, CDC25A, CDC25B, CDC25C, CDC26, CDC27, CDC34, CDC37, CDC37L1, CDC40, CDC42, CDC42BPA, CDC42BPB, CDC42BPG, CDC42EP2, CDC42EP4,
CDC42SE1, CDC45, CDC50A, CDC5L, CDC6, CDC7, CDC73, CDCA2, CDCA3, CDCA4, CDCA5, CDCA7, CDCA7L, CDCA8, CDCP2, CDH24, CDHR2, CDHR3, CDIN1, CDIP1, CDK1, CDK10, CDK11A, CDK11B, CDK12,
CDK13, CDK16, CDK17, CDK18, CDK19, CDK2, CDK20, CDK2AP1, CDK2AP2, CDK4, CDK5, CDK5RAP1, CDK5RAP2, CDK5RAP3, CDK7, CDK9, CDKAL1, CDKL3, CDKL4, CDKL5, CDKN1B, CDKN1C, CDKN2A, CDKN2AIP, CDKN2B,
CDKN2C, CDKN2D, CDKN3, CDON, CDS2, CDT1, CDV3, CEACAM5, CEACAM7, CEBPA, CEBPB, CEBPD, CEBPE, CEBPG, CEBPZ, CEBPZOS, CELF1, CELF3, CELF6, CELSR1, CELSR2, CELSR3, CEMP1, CENATAC, CENPA,
CENPB, CENPBD1P, CENPC, CENPF, CENPH, CENPI, CENPK, CENPL, CENPM, CENPN, CENPO, CENPP, CENPQ, CENPS, CENPS-CORT, CENPT, CENPU, CENPV, CENPW, CENPX, CEP104, CEP112, CEP120, CEP126, CEP128,
CEP131, CEP135, CEP152, CEP162, CEP170, CEP170B, CEP19, CEP192, CEP20, CEP250, CEP290, CEP295, CEP350, CEP43, CEP44, CEP55, CEP57, CEP63, CEP68, CEP70, CEP72, CEP76, CEP78, CEP83, CEP85,
CEP89, CEP95, CEP97, CEPT1, CERCAM, CERK, CERS1, CERS2, CERS5, CES2, CES3, CETN2, CETN3, CFAP119, CFAP144, CFAP157, CFAP184, CFAP20, CFAP206, CFAP210, CFAP221, CFAP263, CFAP276, CFAP298, CFAP298-TCP10L,
CFAP36, CFAP410, CFAP418, CFAP43, CFAP52, CFAP54, CFAP57, CFAP58, CFAP61, CFAP69, CFAP70, CFAP73, CFAP96, CFAP97D1, CFAP99, CFB, CFD, CFDP1, CFLAR, CGA, CGAS, CGGBP1, CGN, CGRRF1, CHAC1,
CHAC2, CHAF1A, CHAMP1, CHAT, CHCHD1, CHCHD10, CHCHD2, CHCHD3, CHCHD4, CHCHD5, CHCHD6, CHCT1, CHD1, CHD1L, CHD2, CHD3, CHD4, CHD6, CHD8, CHD9, CHDH, CHERP, CHFR, CHIC1, CHIT1,
CHKA, CHKB, CHKB-CPT1B, CHLSN, CHM, CHML, CHMP1A, CHMP1B, CHMP2A, CHMP2B, CHMP3, CHMP4A, CHMP4B, CHMP4C, CHMP5, CHMP6, CHN1, CHP1, CHPF, CHPF2, CHRAC1, CHRD, CHRM1, CHRNA5, CHRNA9,
CHRNB1, CHRNE, CHST14, CHST15, CHST2, CHSY1, CHTF18, CHTF8, CHTOP, CHUK, CHURC1, CHURC1-FNTB, CIAO1, CIAO2A, CIAO2B, CIAO3, CIAPIN1, CIB1, CIB2, CIC, CILK1, CILP2, CIMAP1C, CIMIP5, CINP,
CIP2A, CIPC, CIRBP, CIRSR, CISD1, CISD2, CISD3, CISH, CIT, CITED1, CITED2, CITED4, CIZ1, CKAP2, CKAP2L, CKAP5, CKLF, CKLF-CMTM1, CKS1B, CKS2, CLASP1, CLASP2, CLBA1, CLCC1, CLCF1,
CLCN2, CLCN3, CLCN5, CLCN6, CLDN1, CLDN16, CLDN22, CLDN23, CLDN6, CLDN7, CLDND1, CLEC16A, CLGN, CLHC1, CLIC1, CLIC3, CLIC4, CLINT1, CLIP1, CLIP2, CLK1, CLK2, CLK3, CLK4, CLN3,
CLN8, CLNS1A, CLPB, CLPP, CLPTM1L, CLPX, CLSPN, CLSTN1, CLSTN3, CLTA, CLTB, CLTC, CLTCL1, CLU, CLYBL, CMC1, CMC4, CMIP, CMPK1, CMSS1, CMTM3, CMTR1, CMTR2, CNBD2, CNBP,
CNEP1R1, CNGA4, CNIH1, CNIH2, CNIH3, CNIH4, CNKSR3, CNN2, CNNM2, CNNM3, CNNM4, CNOT1, CNOT10, CNOT11, CNOT12, CNOT2, CNOT3, CNOT4, CNOT6, CNOT6L, CNOT7, CNOT8, CNOT9, CNP, CNPPD1,
CNPY2, CNPY3, CNPY4, CNST, CNTD1, CNTFR, CNTLN, CNTRL, CNTROB, COA1, COA3, COA4, COA5, COA6, COA7, COA8, COASY, COBL, COBLL1, COG1, COG2, COG3, COG4, COG5, COG6,
COG7, COG8, COIL, COL12A1, COL16A1, COL20A1, COL23A1, COL25A1, COL27A1, COL4A5, COL4A6, COL5A1, COL6A1, COL7A1, COL9A2, COL9A3, COLGALT1, COMMD1, COMMD10, COMMD2, COMMD6, COMMD8, COMMD9, COMT, COMTD1,
COP1, COPA, COPB1, COPB2, COPE, COPG1, COPG2, COPS2, COPS3, COPS4, COPS6, COPS7A, COPS7B, COPZ1, COQ10A, COQ10B, COQ2, COQ3, COQ4, COQ5, COQ6, COQ7, COQ8A, COQ9, CORO1B,
CORO1C, CORO2A, CORO7, CORT, COTL1, COX11, COX14, COX15, COX16, COX17, COX18, COX19, COX20, COX5A, COX5B, COX6A1, COX6B1, COX7B, COX7C, COX8A, COXFA4, COXFA4L3, CPA4, CPAP, CPD,
CPEB2, CPEB3, CPEB4, CPED1, CPLANE1, CPLANE2, CPLX1, CPNE1, CPNE4, CPNE7, CPNE8, CPPED1, CPSF1, CPSF2, CPSF3, CPSF4, CPSF6, CPSF7, CPTP, CRABP2, CRACR2B, CRADD, CRAMP1, CRAT, CRB2,
CRBN, CREB1, CREB3, CREB3L1, CREB3L2, CREB3L3, CREB3L4, CREBBP, CREBL2, CREBRF, CREBZF, CREG1, CRELD1, CRELD2, CREM, CRIP1, CRIP2, CRIPAK, CRIPT, CRK, CRKL, CRLF3, CRLS1, CRTAP, CRTC1,
CRTC2, CRTC3, CRY1, CRY2, CRYBG1, CRYBG3, CRYGC, CS, CSAD, CSAG1, CSDE1, CSE1L, CSF2RA, CSF3, CSGALNACT1, CSGALNACT2, CSK, CSKMT, CSMD3, CSNK1A1, CSNK1E, CSNK1G1, CSNK1G2, CSNK1G3, CSNK2A1,
CSNK2A2, CSNK2B, CSPP1, CSRNP1, CSRNP2, CSRP2, CSTB, CSTF1, CSTF2, CSTF2T, CSTPP1, CT62, CT83, CTBP2, CTBS, CTC1, CTCF, CTDNEP1, CTDP1, CTDSP1, CTDSP2, CTDSPL, CTDSPL2, CTF1, CTH,
CTIF, CTNNB1, CTNNBIP1, CTNNBL1, CTNS, CTR9, CTSA, CTSC, CTSZ, CTTNBP2NL, CTU1, CTU2, CTXN1, CUEDC2, CUL2, CUL3, CUL5, CUL7, CUL9, CUTA, CUX1, CWC15, CWC22, CWC25, CWC27,
CWF19L1, CWF19L2, CXADR, CXCL12, CXCL2, CXCL3, CXCL8, CXCR4, CXorf38, CXorf58, CXXC1, CYB561, CYB561A3, CYB561D1, CYB5B, CYB5D1, CYB5D2, CYB5R1, CYB5R3, CYB5R4, CYB5R5, CYBA, CYC1, CYCS, CYLD,
CYP1A1, CYP20A1, CYP26B1, CYP2S1, CYP46A1, CYP4F3, CYP4V2, CYREN, CYRIB, CYSRT1, CYTH1, CYTH2, CZIB, DAAM1, DAB1, DAB2, DAB2IP, DACT3, DAD1, DAG1, DAGLA, DAGLB, DALRD3, DAND5, DAO,
DAP, DAP3, DAPK3, DARS1, DARS2, DAW1, DAXX, DAZAP1, DBF4, DBF4B, DBI, DBNL, DBP, DBR1, DBT, DCAF1, DCAF11, DCAF13, DCAF15, DCAF16, DCAF17, DCAF4, DCAF5, DCAF6, DCAF7,
DCAF8, DCAKD, DCLK2, DCLRE1A, DCLRE1B, DCP1A, DCP1B, DCP2, DCPH1, DCPS, DCTD, DCTN1, DCTN2, DCTN3, DCTN4, DCTN5, DCTN6, DCTPP1, DCUN1D2, DCUN1D3, DCUN1D4, DCUN1D5, DCXR, DDA1, DDB2,
DDHD2, DDI2, DDIT3, DDIT4, DDR1, DDRGK1, DDX1, DDX17, DDX18, DDX19A, DDX19B, DDX21, DDX23, DDX24, DDX25, DDX27, DDX28, DDX31, DDX39A, DDX39B, DDX3X, DDX42, DDX46, DDX47, DDX49,
DDX5, DDX50, DDX51, DDX52, DDX54, DDX55, DDX56, DDX59, DDX6, DDX60L, DECR1, DECR2, DEDD, DEDD2, DEF6, DEF8, DEFB1, DEK, DELE1, DEMA1, DENND11, DENND1A, DENND1B, DENND2B, DENND2C,
DENND3, DENND4A, DENND4B, DENND4C, DENND5A, DENND6A, DENND6B, DENR, DEPDC1, DEPDC1B, DEPDC4, DEPDC5, DEPDC7, DEPP1, DEPTOR, DERL1, DERL2, DERPC, DESI1, DESI2, DET1, DEXI, DFFA, DFFB, DGAT1,
DGCR2, DGCR6L, DGCR8, DGKA, DGKQ, DGUOK, DHCR24, DHCR7, DHDDS, DHDH, DHFR, DHFR2, DHODH, DHPS, DHRS1, DHRS12, DHRS13, DHRS3, DHRSX, DHTKD1, DHX15, DHX16, DHX29, DHX30, DHX33,
DHX34, DHX35, DHX36, DHX37, DHX38, DHX40, DHX57, DHX8, DHX9, DIABLO, DIAPH1, DIAPH3, DICER1, DIDO1, DIMT1, DIO1, DIO2, DIP2A, DIP2B, DIPK1B, DIPK2A, DIS3, DIS3L, DISP2, DISP3,
DKC1, DKFZp434P228, DKK1, DKKL1, DLD, DLEU1, DLG1, DLG2, DLG4, DLG5, DLGAP5, DLL1, DLL4, DLST, DLX1, DLX2, DLX3, DLX4, DMAC2, DMAC2L, DMAP1, DMC1, DMGDH, DMKN, DMTF1,
DMTN, DMWD, DMXL2, DNAAF1, DNAAF10, DNAAF19, DNAAF2, DNAAF3, DNAAF5, DNAAF8, DNAH2, DNAI4, DNAI7, DNAJA1, DNAJA2, DNAJA3, DNAJA4, DNAJB1, DNAJB11, DNAJB12, DNAJB14, DNAJB2, DNAJB4, DNAJB5, DNAJB6,
DNAJB9, DNAJC1, DNAJC10, DNAJC11, DNAJC12, DNAJC13, DNAJC14, DNAJC16, DNAJC17, DNAJC19, DNAJC2, DNAJC21, DNAJC24, DNAJC25, DNAJC25-GNG10, DNAJC27, DNAJC28, DNAJC3, DNAJC30, DNAJC4, DNAJC5, DNAJC6, DNAJC7, DNAJC8, DNAL1,
DNAL4, DNASE1, DNASE1L2, DNASE1L3, DNASE2, DNLZ, DNM1, DNM1L, DNM2, DNMT1, DNMT3A, DNMT3B, DNPH1, DNTTIP1, DNTTIP2, DOCK1, DOCK4, DOCK5, DOCK6, DOCK7, DOCK9, DOHH, DOK1, DOK4, DOLK,
DOLPP1, DONSON, DOP1A, DOP1B, DORIP1, DOT1L, DPAGT1, DPCD, DPF2, DPF3, DPH1, DPH2, DPH3, DPH6, DPH7, DPM1, DPM3, DPP3, DPP7, DPP8, DPP9, DPY19L1, DPY19L3, DPY19L4, DPY30,
DPYD, DPYSL5, DR1, DRAM1, DRAM2, DRAP1, DRAXIN, DRC10, DRC12, DRC3, DRC4, DRC7, DRC8, DRC9, DRD4, DRG1, DRG2, DROSHA, DSCC1, DSCR8, DSE, DSEL, DSG2, DSN1, DSP,
DST, DSTN, DSTYK, DTD2, DTL, DTNB, DTWD1, DTWD2, DTX3L, DTYMK, DUOXA1, DUS1L, DUS2, DUS3L, DUS4L, DUSP1, DUSP10, DUSP11, DUSP12, DUSP14, DUSP16, DUSP18, DUSP2, DUSP3, DUSP4,
DUSP5, DUSP6, DUSP7, DUT, DVL2, DVL3, DXO, DYNC1H1, DYNC1I2, DYNC1LI1, DYNC1LI2, DYNC2H1, DYNC2I1, DYNC2I2, DYNC2LI1, DYNLL1, DYNLRB1, DYNLT1, DYNLT2, DYNLT2B, DYNLT3, DYNLT4, DYRK1A, DYRK1B, DYRK2,
DYRK3, DYRK4, DYSF, DZANK1, DZIP1L, DZIP3, E2F1, E2F2, E2F3, E2F4, E2F5, E2F6, E2F7, E2F8, E4F1, EAF1, EAF2, EAPP, EARS2, EBAG9, EBPL, ECD, ECE1, ECE2, ECH1,
ECI1, ECI2, ECM1, ECSIT, ECT2, EDC3, EDC4, EDEM1, EDEM2, EDEM3, EDF1, EDN1, EDRF1, EEA1, EED, EEF1A1, EEF1AKMT1, EEF1AKMT2, EEF1AKMT4, EEF1AKMT4-ECE2, EEF1B2, EEF1E1, EEF1E1-BLOC1S5, EEF1G, EEF2,
EEF2K, EEFSEC, EEIG1, EEIG2, EEPD1, EFCAB10, EFCAB11, EFCAB13, EFCAB14, EFCAB5, EFCAB6, EFCAB7, EFEMP2, EFHB, EFHC1, EFHD2, EFL1, EFNA1, EFNA3, EFNA4, EFNA5, EFNB1, EFNB2, EFR3A, EFR3B,
EFTUD2, EGFL7, EGLN2, EGLN3, EGR1, EGR3, EGR4, EHBP1L1, EHD1, EHD2, EHD4, EHHADH, EHMT1, EHMT2, EI24, EID1, EID2, EID2B, EIF1, EIF1AD, EIF1AX, EIF1B, EIF2A, EIF2AK1, EIF2AK2,
EIF2AK3, EIF2AK4, EIF2B1, EIF2B2, EIF2B3, EIF2B4, EIF2B5, EIF2D, EIF2S1, EIF2S2, EIF2S3, EIF3A, EIF3B, EIF3D, EIF3E, EIF3F, EIF3G, EIF3I, EIF3J, EIF3K, EIF3L, EIF3M, EIF4A1, EIF4A2, EIF4A3,
EIF4B, EIF4EBP3, EIF4ENIF1, EIF4G1, EIF4G2, EIF4G3, EIF4H, EIF5, EIF5A, EIF5A2, EIF5B, EIF6, EIPR1, ELAC1, ELAC2, ELANE, ELAPOR1, ELAPOR2, ELAVL1, ELAVL3, ELF1, ELF2, ELF4, ELFN2, ELK1,
ELK4, ELL, ELL2, ELL3, ELMOD2, ELMOD3, ELN, ELOA, ELOB, ELOC, ELOF1, ELOVL1, ELOVL5, ELOVL6, ELOVL7, ELP1, ELP2, ELP4, ELP5, ELP6, EMC1, EMC10, EMC2, EMC3, EMC4,
EMC6, EMC7, EMC8, EMC9, EMD, EME1, EME2, EMG1, EML2, EML3, EML4, EML6, EMP1, EMP2, EMP3, EMSY, EN1, ENAH, ENC1, ENDOG, ENDOV, ENGASE, ENKUR, ENO1, ENOPH1,
ENOSF1, ENOX1, ENPP3, ENSA, ENTPD2, ENTPD4, ENTPD5, ENTPD7, ENTR1, ENTREP3, ENY2, EOGT, EP300, EP400, EP400P1, EPB41, EPB41L2, EPB41L4A, EPB41L4B, EPB41L5, EPC1, EPC2, EPG5, EPGN, EPHA2,
EPHB3, EPHB4, EPHX1, EPM2AIP1, EPN1, EPOP, EPOR, EPPK1, EPRS1, EPS15, EPS15L1, EPS8, EPS8L1, EPS8L3, ERAL1, ERAP1, ERBB2, ERBIN, ERC1, ERCC1, ERCC2, ERCC4, ERCC6L2, ERCC8, EREG,
ERFL, ERG28, ERGIC1, ERGIC2, ERGIC3, ERH, ERI1, ERI2, ERI3, ERICH6, ERLEC1, ERLIN2, ERMAP, ERMARD, ERMN, ERMP1, ERO1A, ERO1B, ERP29, ERP44, ERRFI1, ERVK3-1, ESAM, ESCO1, ESCO2,
ESD, ESF1, ESPL1, ESPN, ESR2, ESRP2, ESRRA, ESS2, ESYT1, ESYT2, ESYT3, ETAA1, ETF1, ETFA, ETFB, ETFDH, ETFRF1, ETHE1, ETNK1, ETNPPL, ETS2, ETV2, ETV3, ETV4, ETV6,
EVA1C, EVI5, EVI5L, EVPL, EVPLL, EWSR1, EXD1, EXD2, EXD3, EXO1, EXO5, EXOC2, EXOC3, EXOC3L1, EXOC3L2, EXOC4, EXOC5, EXOC6B, EXOC7, EXOC8, EXOSC1, EXOSC10, EXOSC2, EXOSC3, EXOSC4,
EXOSC5, EXOSC6, EXOSC7, EXOSC9, EXPH5, EXT1, EXTL2, EYA3, EYA4, EZH1, EZH2, EZR, F11R, F12, F2, F2R, F2RL3, F3, F8, FA2H, FAABTP, FAAH2, FAAP20, FAAP24, FADD,
FADS1, FADS2, FADS3, FAF1, FAF2, FAHD1, FAHD2A, FAM110A, FAM110C, FAM111B, FAM114A2, FAM117A, FAM120A, FAM120AOS, FAM131A, FAM131C, FAM133B, FAM135A, FAM13A, FAM149B1, FAM151B, FAM156A, FAM161A, FAM161B, FAM162A,
FAM168A, FAM168B, FAM174A, FAM174B, FAM174C, FAM186A, FAM187A, FAM193A, FAM193B, FAM199X, FAM204A, FAM20B, FAM216A, FAM219A, FAM219B, FAM220A, FAM221B, FAM222A, FAM227A, FAM227B, FAM228B, FAM229B, FAM234A, FAM241A, FAM241B,
FAM24B, FAM32A, FAM3A, FAM3C, FAM43A, FAM50B, FAM53A, FAM53C, FAM76A, FAM76B, FAM78A, FAM81A, FAM89B, FAM8A1, FAM91A1, FAM9B, FAN1, FANCA, FANCB, FANCC, FANCD2, FANCE, FANCG, FANCI, FANCL,
FANCM, FAR1, FARS2, FARSA, FAS, FASN, FASTK, FASTKD1, FASTKD2, FASTKD3, FASTKD4, FASTKD5, FAT4, FAU, FBF1, FBH1, FBL, FBLN5, FBRS, FBXL12, FBXL13, FBXL14, FBXL15, FBXL16, FBXL17,
FBXL18, FBXL19, FBXL20, FBXL3, FBXL5, FBXL6, FBXL8, FBXL9P, FBXO11, FBXO15, FBXO17, FBXO2, FBXO21, FBXO22, FBXO24, FBXO28, FBXO3, FBXO30, FBXO31, FBXO32, FBXO33, FBXO34, FBXO36, FBXO38, FBXO4,
FBXO42, FBXO44, FBXO45, FBXO46, FBXO48, FBXO5, FBXO6, FBXO7, FBXO8, FBXW11, FBXW2, FBXW5, FBXW7, FBXW8, FBXW9, FCF1, FCGRT, FCHO1, FCHO2, FCHSD1, FCHSD2, FCRL6, FCSK, FDPS, FDX1,
FDX2, FDXR, FECH, FEM1A, FEM1B, FEM1C, FEN1, FER, FERMT3, FERRY3, FEZ2, FGD6, FGF1, FGF11, FGF13, FGF18, FGF19, FGF21, FGF22, FGF5, FGF7, FGF8, FGF9, FGFR1, FGFR1OP2,
FGGY, FH, FHAD1, FHIP1A, FHIP1B, FHIP2A, FHIP2B, FHL2, FIBCD1, FIBP, FICD, FIG4, FIGN, FIMP1, FIP1L1, FIS1, FITM2, FIZ1, FJX1, FKBP10, FKBP14, FKBP15, FKBP1A, FKBP1B, FKBP2,
FKBP3, FKBP4, FKBP7, FKBP8, FKBP9, FKBPL, FKRP, FKTN, FLAD1, FLCN, FLII, FLOT1, FLOT2, FLRT3, FLT3LG, FLVCR1, FLVCR2, FLYWCH1, FLYWCH2, FMC1, FMNL2, FMO4, FMO5, FN3K, FNBP1,
FNBP4, FNDC10, FNDC3A, FNDC3B, FNDC5, FNDC8, FNIP1, FNTB, FOLR3, FOS, FOSB, FOSL1, FOSL2, FOXA1, FOXA2, FOXA3, FOXC1, FOXC2, FOXD3, FOXE1, FOXF1, FOXH1, FOXJ1, FOXJ2, FOXJ3,
FOXK1, FOXK2, FOXL1, FOXL2, FOXL2NB, FOXM1, FOXN2, FOXN4, FOXO1, FOXO3, FOXO4, FOXO6, FOXP2, FOXP4, FOXQ1, FOXRED1, FOXRED2, FOXS1, FPGT, FRA10AC1, FRAT1, FRAT2, FREY1, FRG1, FRMD3,
FRMD5, FRMD8, FRRS1, FRS2, FRS3, FRYL, FSAF1, FSCN1, FSCN2, FSD1L, FSIP1, FST, FSTL3, FTCDNL1, FTH1, FTL, FTSJ1, FTSJ3, FUBP1, FUBP3, FUCA1, FUCA2, FUNDC1, FUS, FUT1,
FUT4, FUZ, FXR2, FXYD3, FXYD5, FXYD7, FYB2, FYCO1, FYN, FYRD1, FYTTD1, FZD1, FZD10, FZD2, FZD3, FZD4, FZD5, FZD7, FZD9, FZR1, G0S2, G2E3, G3BP1, G3BP2, G6PC3,
G6PD, GAA, GAB1, GAB2, GABARAP, GABARAPL1, GABARAPL2, GABPB1, GABPB2, GABRE, GAD1, GADD45A, GADD45B, GADD45G, GADD45GIP1, GAK, GAL3ST2, GAL3ST3, GALE, GALK1, GALK2, GALM, GALNS, GALNT10, GALNT11,
GALNT4, GALNT7, GALR2, GALT, GAMT, GAN, GANAB, GANC, GAPDH, GAPVD1, GAR1, GAREM1, GARIN2, GARIN5A, GARNL3, GARRE1, GARS1, GART, GAS1, GAS2, GAS2L1, GAS2L3, GATA1, GATA6, GATAD1,
GATAD2A, GATAD2B, GATB, GATC, GATM, GBA1, GBA2, GBF1, GCA, GCAT, GCDH, GCFC2, GCH1, GCHFR, GCLC, GCLM, GCN1, GCSH, GDAP1, GDAP2, GDE1, GDF1, GDF15, GDF5, GDF9,
GDI2, GDPD1, GDPD5, GDPGP1, GEMIN2, GEMIN5, GEMIN6, GEMIN7, GEMIN8, GET1, GET3, GET4, GFER, GFI1B, GFM1, GFM2, GFOD2, GFPT1, GFPT2, GFUS, GFY, GGA1, GGCT, GGCX, GGH,
GGNBP2, GGPS1, GGT7, GHDC, GHITM, GID4, GID8, GIGYF1, GIGYF2, GIMAP8, GIN1, GINM1, GINS1, GINS3, GINS4, GIPC1, GIPC2, GIT1, GIT2, GK, GK5, GLA, GLB1, GLB1L, GLCCI1,
GLCE, GLDC, GLE1, GLG1, GLI1, GLI4, GLIPR1L1, GLIPR1L2, GLIS2, GLMN, GLO1, GLOD4, GLP2R, GLRX, GLRX3, GLT8D1, GLT8D2, GLTP, GLTPD2, GLUD1, GLUL, GLYR1, GMCL1, GMDS, GMEB1,
GMEB2, GMFB, GMFG, GMIP, GMNN, GMPPA, GMPPB, GMPS, GNA11, GNA12, GNAI2, GNAI3, GNAQ, GNAS, GNAT1, GNAT2, GNAZ, GNB1, GNB1L, GNB2, GNB4, GNB5, GNE, GNG10, GNG3,
GNG5, GNL1, GNL2, GNL3, GNL3L, GNPAT, GNPDA2, GNPNAT1, GNPTAB, GNPTG, GNS, GOLGA1, GOLGA2, GOLGA3, GOLGA4, GOLGA5, GOLGA7, GOLGA8A, GOLGA8B, GOLGB1, GOLIM4, GOLM1, GOLM2, GOLPH3, GOLPH3L,
GON4L, GON7, GOPC, GORAB, GORASP2, GOSR1, GOSR2, GOT1, GOT2, GP1BB, GPAA1, GPALPP1, GPAM, GPAT3, GPATCH1, GPATCH11, GPATCH2, GPATCH3, GPATCH4, GPATCH8, GPBP1, GPBP1L1, GPC1, GPC2, GPCPD1,
GPHN, GPHRA, GPI, GPKOW, GPLD1, GPN1, GPN2, GPN3, GPR108, GPR137, GPR137C, GPR146, GPR148, GPR155, GPR157, GPR160, GPR176, GPR180, GPR19, GPR21, GPR3, GPR35, GPR37, GPR37L1, GPR39,
GPR62, GPRC5A, GPRC5B, GPRIN1, GPS1, GPS2, GPSM1, GPSM3, GPT, GPT2, GPX1, GPX4, GPX8, GRAMD4, GRB2, GRB7, GREB1L, GRIK4, GRIPAP1, GRK2, GRK4, GRK5, GRK6, GRM8, GRN

Transcription factor: ZHX1 (zinc fingers and homeoboxes 1)
